LIFR (Homo sapiens): relations recorded in curated interaction databases

LIFR interacts with BAG3 (IntAct/BioGRID) [PMID 26496610]; CNTF (IntAct/DIP/HPRD) [PMID 10207005, 12643274, 16051226, 18775332]; CNTFR (IntAct/BioGRID/HPRD) [PMID 11285233, 11943154, 12707266, 18775332]; CSF1R (IntAct) [PMID 31585087]; CTF1 (BioGRID/HPRD) [PMID 11834704, 33961781]; DEFA1 (IntAct/BioGRID) [PMID 28514442, 33961781]; DEFA1B (IntAct/BioGRID) [PMID 28514442, 33961781]; DNAJC16 (BioGRID) [PMID 33957083]; DVL2 (BioGRID) [PMID 34299191]; EGFR (BioGRID) [PMID 35384245]; EHD4 (IntAct) [PMID 31585087]; ERBB2 (IntAct) [PMID 31585087]; ERBB3 (IntAct) [PMID 31585087]; ERBB4 (IntAct) [PMID 31585087]; FBXO2 (BioGRID) [PMID 33961781]; FBXO6 (BioGRID) [PMID 22268729]; FGFR1 (IntAct) [PMID 31585087]; FLT3 (IntAct) [PMID 31585087]; GOLT1B (IntAct/BioGRID) [PMID 26496610]; HFE (BioGRID) [PMID 33961781]; HSD17B11 (BioGRID) [PMID 34079125]; IL31RA (HPRD) [PMID 14504285]; IL6ST (IntAct/BioGRID/HPRD) [PMID 8999038, 12047380, 16051226, 18775332]; INPP5D (IntAct) [PMID 31585087]; INPPL1 (IntAct) [PMID 31585087].
LIFR interacts with LIF (IntAct/DIP/BioGRID/HPRD) [PMID 8662595, 8999038, 9852103, 12601009, 16051226]; MAB21L2 (IntAct/BioGRID) [PMID 30833792]; MAP4K4 (IntAct) [PMID 31585087]; MAPK1 (HPRD) [PMID 7777512]; OS9 (BioGRID) [PMID 33961781]; OSM (IntAct/DIP/BioGRID/HPRD) [PMID 1536831, 1542794, 8999038, 16051226]; PAG1 (IntAct) [PMID 31585087]; PDGFRA (IntAct) [PMID 31585087]; PDGFRB (IntAct) [PMID 31585087]; PGM1 (IntAct) [PMID 31585087]; PGRMC2 (IntAct) [PMID 31585087]; PLCG1 (HPRD) [PMID 7512571]; POU2F1 (HPRD) [PMID 10383413]; PRP4K (IntAct) [PMID 31585087]; PRPF4 (IntAct/BioGRID) [PMID 26496610]; PSMD14 (BioGRID) [PMID 30745168]; PTK2 (IntAct) [PMID 31585087]; PTPN11 (IntAct/HPRD) [PMID 10800945, 31585087]; PTPN6 (BioGRID/HPRD) [PMID 10800945]; SCGB1D1 (IntAct/BioGRID) [PMID 28514442, 33961781]; SEC61B (BioGRID) [PMID 32788342, 34079125]; SEC62 (BioGRID) [PMID 34079125]; SHC2 (IntAct) [PMID 31585087]; SHC4 (IntAct) [PMID 31585087]; SHF (IntAct) [PMID 31585087].
LIFR interacts with SLA (IntAct) [PMID 31585087]; SLAMF1 (IntAct/BioGRID) [PMID 28514442]; SORT1 (IntAct) [PMID 20584990]; SRC (IntAct) [PMID 31585087]; STAP2 (IntAct) [PMID 31585087]; STX4 (BioGRID) [PMID 34079125]; TAF1 (BioGRID) [PMID 33961781]; TAFA2 (BioGRID) [PMID 33961781]; TAFA4 (IntAct/BioGRID) [PMID 28514442, 33961781]; TCF7L2 (IntAct/BioGRID) [PMID 30833792]; TGOLN2 (BioGRID) [PMID 35696571]; TMT1A (BioGRID) [PMID 34079125]; TNS3 (IntAct) [PMID 31585087]; TRIM25 (BioGRID) [PMID 29117863]; TXK (IntAct) [PMID 31585087]; VAV1 (IntAct) [PMID 31585087]; VIRMA (BioGRID) [PMID 29507755].
LIFR is in a complex with CNTF (CORUM) [PMID 8385113]; CNTFR (CORUM) [PMID 8385113, 15561601]; IL6ST (CORUM) [PMID 8385113, 10857556, 15561601]; LIF (CORUM) [PMID 8385113, 10857556, 15561601].